# 15459216-TableA2a

Organism: Homo sapiens
Source: Harmonizome dataset GeneSigDB Published Gene Signatures
Set type: PubMedID
Association: gene-PubMedID associations by PubMedID of publication reporting gene signature
Measurement: association by data aggregation

Genes (89):
ABLIM1 ACTN1 ANXA11 APP ARRB2 ATOX1 BCL7A CD3D CD70 CD81 CD8A CDKN2D CEBPD COBLL1 CPA2 CRY1 CSF3R CSTA CTSK DLEU1 DMD EED FGFR1 FGL2 FHL1
FLT3 FMNL1 FNBP1 FYN G0S2 GAB1 GLO1 H2BC12 HBEGF HS3ST1 ID2 IGHV4-31 IL10RA IL2RB INPP5D IQGAP2 ITGA6 ITK ITPR3 KLF7 KLK1 KLK2 KLRB1 LDOC1 LPCAT1
LPL MAL MAP2 MYLK MYO1C NELL2 NINL NRIP1 P2RX1 PABPC4 PCDH9 PCSK5 PCSK7 PDE8A PEX5 PFKP PLCG1 PSD3 PTPRG PYGL RETSAT RNASEH2B SAG SATB1 SEC14L1
SEPTIN10 SLAMF1 SLC4A7 SORL1 TCF7 TLE1 TNFRSF25 TRIM2 UGT2B15 VWA5A WSB2 ZAP70 ZFP36L2 ZNF804A

Study: PMID:15459216
Link: http://genesigdb.org/genesigdb/signaturedetail.jsp?signatureId=15459216-TableA2a
